Organism: Homo sapiens
Source: miEAA, miRTarBase mature

microRNAs (12):
hsa-miR-122-5p, hsa-miR-1245a, hsa-miR-128-3p, hsa-miR-146a-5p, hsa-miR-17-5p, hsa-miR-192-5p, hsa-miR-215-5p, hsa-miR-3157-5p, hsa-miR-4307, hsa-miR-4691-3p, hsa-miR-526b-5p, hsa-miR-578

microRNA set: BRCA2
